Organism: Mus musculus
Source: Alliance of Genome Resources disease annotations
Evidence codes: IEA electronic annotation

Associated genes (3):
- Tsc1 (TSC complex subunit 1): marker via orthology, IEA based on TSC1 (Hsa)
- Braf (B-Raf proto-oncogene, serine/threonine kinase): implicated via orthology, IEA based on BRAF (Hsa)
- Pole (polymerase (DNA directed), epsilon): implicated via orthology, IEA based on POL2 (Sce)

Disease: pleomorphic xanthoastrocytoma
A low grade glioma that is characterized by pleomorphic and lipidized cells expressing GFAP often surrounded by a reticulin network and eosinophilic granular bodies.
Identifier: DOID:4852
Synonyms: Pleomorphic Xantho-astrocytoma; PXA
Parent terms: is a low grade glioma
